Organism: Mus musculus
Source: Mouse Genome Informatics, Mammalian Phenotype annotations of single-gene genotypes

Genes whose perturbation gives this phenotype (2):
- Nrg1 (neuregulin 1): Nrg1<tm1Cbm>/Nrg1<tm1Cbm> PMID:12649319
- Nr2e1 (nuclear receptor subfamily 2, group E, member 1): Nr2e1<tm1Rtyu>/Nr2e1<tm1Rtyu> PMID:12571103

Phenotype: decreased radial glial cell number
reduction in the number of the supporting cells of the developing central nervous system that guide neuronal migration during development and exchange metabolites with developing and migrating neurons; these cells differentiate into astrocytes and some neuronal types in the adult
Identifier: MP:0020388
Synonyms: reduced radial glial cell number
Parent terms: is a abnormal radial glial cell number
